Organism: Homo sapiens
Source: Harmonizome dataset NURSA Protein-Protein Interactions
Set type: interacting protein
Association: protein-protein associations by co-occurrence of proteins in complexes recovered using IP-MS
Measurement: protein complex by immuno-precipitation followed by mass spectrometry

Genes (1):
- XRCC5 (X-ray repair cross complementing 5)

Gene list: XRCC6
X-ray repair complementing defective repair in Chinese hamster cells 6. The p70/p80 autoantigen is a nuclear complex consisting of two subunits with molecular masses of approximately 70 and 80 kDa. The complex functions as a single-stranded DNA-dependent ATP-dependent helicase. The complex may be involved in the repair of nonhomologous DNA ends such as that required for double-strand break repair, transposition, and V(D)J recombination. High levels of autoantibodies to p70 and p80 have been found in some patients with systemic lupus erythematosus. [provided by RefSeq, Jul 2008] (NCBI Entrez Gene Database, 2547)
Link: http://www.ncbi.nlm.nih.gov/gene/2547
